Disease: spermatogenic failure 20
Species: Homo sapiens
Database: Rat Genome Database disease ontology annotations
Description: A spermatogenic failure that is characterized by autosomal recessive inheritance of sperm flagellar morphological abnormalities that has material basis in mutation in the CFAP44 gene on chromosome 3q13.
Identifier: DOID:0070166
Synonyms: SPGF20
Parent terms: is a autosomal recessive disease; is a spermatogenic failure
Evidence codes: IAGP association of genotype and phenotype; ISS sequence or structural similarity

Genes annotated directly (1):
- CFAP44 (cilia and flagella associated protein 44): IAGP from OMIM; ISS from MouseDO
